Transcription factor: ZMAT1 (zinc finger matrin-type 1)
Species: Homo sapiens
Database: ChEA3 tissue library, endocrine glands
Content: genes co-expressed with the factor in samples of this tissue

Co-expressed genes (300):
SLC25A27 PAN2 LENG8 CDK5RAP3 SRSF5 AMY2B MYO15B RAPGEF3 POGZ KRT18P13 DDX5 PABPC1L SLC25A29 PLA2G6 ZSCAN18 MBD6 ECHDC2 PNISR ZNF10 CACNA1I ENPP7P11 PLXNB1 RGL3 RHPN1 DCAF8
ARGLU1 VEGFA NKX2-1 GLCCI1 RP4-669P10.19 AHSA2P PILRB RECQL5 DDX17 GOLGA8N FHIP1B NT5C2 ZNF767P HNRNPH1 LUC7L2 ALS2CL TTC14 GOLGA8B DMTF1 GSTM2 C2CD5 TMEM198B TARBP1 BDH2 LRRC75B
UBA7 LUC7L3 LCN12 CIRBP SULT1C2 WDR6 SUGP2 UPF3A TIA1 TSPOAP1 SAT1 LUC7L HIRA HSD17B3 KSR1 TDRP TG PGGHG MNMIP1 WASH5P LRP5L PAX8 EPM2AIP1 PHC1 JMJD7-PLA2G4B
RNF146 USP20 ARVCF RCBTB2 STK36 CYTH2 BMP7 HHEX GOLGA8J AKT2 SLCO2A1 SNRNP70 PLEKHH1 RBM5 PNPLA7 FNBP4 AC255361.1 ENOSF1 SNX1 BHLHE41 FAAH SRRM2 PDE8B PBX2 ZNF300P1
RORC KLKB1 PKMP3 EPHB6 MTERF4 CYTH1 SCN4B DUOXA1 DRC11 EPOR DPY19L2 CTA-246H3.8 GPRASP1 GOLGA8A OSBPL7 IFT140 CCDC187 D2HGDH ABCA2 RP11-735A19.3 CORO6 ENDOU ID4 PJVK DOCK3
TSHR EPS8L1 WDR86 TSC2 NTRK2 IQCN COL4A3 RUSF1 CPE PPIL2 CPT1B AKAP17A PNN KLHL14 CFAP70 TPT1 RCOR3 CCDC191 ZNF76 RGL2 MCF2L NLRP1 FBF1 NPIPB5 SPARCL1
VSIG2 TUBGCP6 RP11-57G22.1 RIOX2 ARHGEF17 CPSF7 LRIG3 TMEM243 NKTR RBM17 ASAH1 RBM6 SH2B1 HGSNAT PHYKPL DCST2 ZMIZ2 CMAHP NSUN5P1 ARMCX2 ENTREP1 ZFP62 PATZ1 GS1-124K5.10 RP4-816N1.8
CLUHP3 ERCC5 TMEM234 APBB3 CFAP44 GBA2 MUC15 NADSYN1 DRC3 SNX5 FAM90A11 NRBP2 NHLRC3 CNKSR1 RPL39P40 ZNF84 SALL1 VAMP1 TTLL3 RP11-206L10.2 CTBP2 PCP4 RXRB RGCC OBSL1
RTEL1-TNFRSF6B CCDC57 RP11-439M15.1 COL16A1 HSD17B4 FBN3 TRIM66 RP11-1348G14.6 PAK1 ST3GAL5 SFTA3 NOXA1 IFT172 SLC20A2 PABPN1 RP11-82K18.2 CELSR2 CLK4 CARNS1 C16orf89 RBPMS TMEM50B PARP6 SLFN11 AC008746.5
MYO5C MATCAP1 COL23A1 PRSS50 KLHL3 EEF1DP4 CERS4 GPCPD1 DUOX1 HOPX ESAM GOLGA2P5 SPTBN5 CREBZF SULF1 BNIP3P30 RING1 EPB41L4B IER2 KRTDAP ACIN1 ABO CTNND1 RASSF4 PBX4
BOC RP5-966M1.6 UACA DTX3 RRBP1 SAP25 LTBP3 MSL1 SLC35E2B AC003973.1 NPHP4 ZNF251 PPP1R14C TRIB1 NPIPA1 ACOX2 TPCN1 RSRP1 SPATA20 MAGOH2P KIT TDRD10 ACP6 OLFML2A PLXNA2
HERC2P11 ZNF783 REEP5 DDX42 PRR15L WDR19 EPCAM ZSCAN1 MRPS18AP1 CA4 RNPC3 ZNF334 KIF12 DLG3 BNIP3P18 ALDH1A1 SLC16A8 ADD3 GALNT18 SGSM2 TBC1D10C RGS5 SLC4A5 CUBN ESRP2
